Organism: Gallus gallus
Source: Gene Ontology annotations
Aspect: molecular function
Evidence codes: IEA electronic annotation

Genes annotated directly (1):
- EP300 (E1A binding protein p300): enables, IEA

GO term: histone H3K122 acetyltransferase activity
Catalysis of the reaction: acetyl-CoA + histone H3 L-lysine (position 122) = CoA + histone H3 N6-acetyl-L-lysine (position 122).
Identifier: GO:0140908
Synonyms: histone acetylase activity (H3-K122 specific); histone acetyltransferase activity (H3-K122 specific); histone H3-K122 acetyltransferase activity; histone lysine N-acetyltransferase activity (H3-K122 specific)
Parent terms: is a histone H3 acetyltransferase activity
